Organism: Sus scrofa
Source: Gene Ontology annotations
Aspect: cellular component
Evidence codes: IBA biological aspect of ancestor; IEA electronic annotation

Genes annotated directly (1):
- GNAQ (G protein subunit alpha q): part of, IBA

Genes annotated directly: part of, IEA; IBA (12):
- GNG10 (G protein subunit gamma 10)
- GNG11 (G protein subunit gamma 11)
- GNG13 (G protein subunit gamma 13)
- GNG14 (G protein subunit gamma 14)
- GNG3 (G protein subunit gamma 3)
- GNG4 (G protein subunit gamma 4)
- GNG5 (G protein subunit gamma 5)
- GNG7 (G protein subunit gamma 7)
- GNG8 (G protein subunit gamma 8)
- GNGT1 (G protein subunit gamma transducin 1)
- LOC100621431 (guanine nucleotide-binding protein G(I)/G(S)/G(O) subunit gamma-T2)
- LOC110255211 (guanine nucleotide-binding protein G(I)/G(S)/G(O) subunit gamma-T2)

Genes annotated directly: part of, IBA; IEA (15):
- GNB2 (G protein subunit beta 2)
- GNA15 (G protein subunit alpha 15)
- GNAT1 (G protein subunit alpha transducin 1)
- GNAZ (G protein subunit alpha z)
- GNA12 (G protein subunit alpha 12)
- GNAO1 (G protein subunit alpha o1)
- GNAT3 (G protein subunit alpha transducin 3)
- GNB1 (G protein subunit beta 1)
- GNB3 (G protein subunit beta 3)
- GNA11 (G protein subunit alpha 11)
- GNA13 (G protein subunit alpha 13)
- GNAL (G protein subunit alpha L)
- GNAT2 (G protein subunit alpha transducin 2)
- GNAS (GNAS complex locus)
- GNB4 (G protein subunit beta 4)

Genes annotated directly: part of, IEA (8):
A0A287ACS9, GNA14, GNAI1, GNAI2, GNAI3, GNG12, GNG2, GPR88

GO term: heterotrimeric G-protein complex
Any of a family of heterotrimeric GTP-binding and hydrolyzing proteins; they belong to a superfamily of GTPases that includes monomeric proteins such as EF-Tu and RAS. Heterotrimeric G-proteins consist of three subunits; the alpha subunit contains the guanine nucleotide binding site and possesses GTPase activity; the beta and gamma subunits are tightly associated and function as a beta-gamma heterodimer; extrinsic plasma membrane proteins (cytoplasmic face) that function as a complex to transduce signals from G protein-coupled receptors to an effector protein.
Identifier: GO:0005834
Parent terms: is a plasma membrane protein complex; is a GTPase complex; part of extrinsic component of cytoplasmic side of plasma membrane
